PMC4627084-supp Gkv922 SupTables.xlsx-S9-Supplementary Table S9 Differentially Expressed mRNAs Genes In Luminal B As Compared To Luminal A ER PR HER2- Tumor Subtypes ERBB2
Homo sapiens, Enrichr library Rummagene kinases

Study: PMC4627084
Set type: gene sets mined from supplementary tables of open-access papers
Resource: https://rummagene.com/

Genes (277):
DDX39A, PTTG2, ADCK5, MRPL51, PTTG3P, RUMY3, RFC3, SKA3, UHRF1, SGO2, NOP58, FEN1, MTHFD1, ATG3, CCNA2, PLK1, NGDN, LRRC45, RRS1, HMGB2, TOPBP1, CDCA4, SLC52A1, KNSTRN, RAD51,
TROAP, GTSE1, NUSAP1, LRR1, CKAP2, ALYREF, CENPM, SRRT, CCHCR1, RBM14-RBM4, CCNF, BUB1B, CCNE2, ADRM1, ANLN, NOP2, PLK4, CBX3, NCAPG, FANCA, INCENP, EZH2, KIF18A, CHRAC1, POC1A,
FASTKD4, HNRNPA2B1, BIRC5, COPS5, HSF1, SPAG5, MRS2, TACC3, PGP, ECT2, TIMELESS, LIG1, SMPD4, CDC7, MRPS17, OTUD6B, HJURP, EMG1, PAFAH1B3, BRF1, COX17, PSRC1, PPP5C, MBD4, XRCC3,
KIFC1, TRAIP, NDC80, NCAPD3, CDC6, MCRS1, MCM10, AURKA, EXOSC9, CKS2, CDC25A, MROH1, STMN1, HROB, DNMT1, SDR39U1, PPIA, MRPS12, MXD3, H2AZ1, RMC1, FANCG, MELK, NUP85, ATAD3C,
POLA2, PSPH, THEM6, TK1, CYC1, RUMY1, UBE2T, ELOC, EXO1, NSUN5, PPFIA3, ORC6, DSCC1, DDX56, RUMY4, SNRPD1, KIF20A, KIF22, ILKAP, GINS1, TOP2A, NEK2, CWF19L1, SKP2, CDCA5,
CDCA3, KIF18B, RAD54L, RAD54B, NOP16, IQGAP3, ESRP1, ATP6V1H, PDRG1, KIF11, TTC13, CENPN, ARHGAP33, RACGAP1, ARHGAP11A, TSEN54, CDC20, PSMA6, CKS1B, PKMYT1, RBIS, RBM14, CDC25C, LAPTM4B, TMEM106C,
MCM2, KIF2C, CENPE, PIMREG, ATAD2, CSTF3, CDKN2D, CENPL, CDC45, CENPW, KIF14, E2F1, SLC52A2, UBE2V2, DTYMK, ASPM, MRPL15, KIF23, SPDL1, HMMR, GOT1, PSMC3IP, LMNB1, PCK2, TCEA1,
SRSF2, CEP55, TPI1, MRPL12, RANBP1, VRK1, RECQL4, POLR2K, KIF4B, TRIP13, PCNA, DLGAP5, CENPF, MLF2, TPX2, XPOT, CTPS1, RNASEH2A, TMEM68, ERCC6L, PARP2, KIF4A, DIAPH3, TARBP2, RUMY2,
ARHGEF39, SRSF7, TEDC2, CKAP2L, EXOSC4, SACK1D, TUBA1B, CHTF18, EMC9, INO80E, HNRNPH1, CDKN3, NSUN5P2, UBE2C, RAD51AP1, KIFC2, FRAT2, NUF2, TBC1D31, KNTC1, CCT5, FOXM1, GEN1, CDT1, E2F7,
MIX23, NCAPD2, TONSL, HAUS8, BRIX1, SPIDR, AURKB, CCDC167, ATAD3A, WDR62, TRMT61A, MCM4, RHNO1, TRA2B, CCNB2, POLQ, TOMM40, PUF60, CXXC1, FOXRED1, DEPDC1B, ATAD3B, WDR74, MAD2L1, MTBP,
TIMCC, ALDOA, PTTG1, CACYBP, PIDD1, RFC4, METTL17, ESPL1, BORA, MYO19, MCM7, MCM3, CDCA8, NCAPH, BUB1, GINS4, SPC25, TYMS, NDUFS6, SMC4, PSMG3, NAT10, SNRPA, SKA1, TTK,
SLC25A19, CENPA
